microRNA set: negative regulation of leukocyte apoptotic process
Species: Homo sapiens
Database: miEAA, miRPathDB GO Biological process mature

microRNAs (5):
hsa-miR-126-3p, hsa-miR-146a-5p, hsa-miR-155-5p, hsa-miR-22-3p, hsa-miR-33a-5p
